Mitotically active cell, Sciatic nerve
Mus musculus, CellMarker 2.0

Papers: Analysis of the immune response to sciatic nerve injury identifies efferocytosis as a key mechanism of nerve debridement. eLife 2020 (PMID 33263277)
Tissue: Sciatic nerve
Condition: normal

Marker genes (1):
- Mki67 (antigen identified by monoclonal antibody Ki 67): reported as Ki67; experiment (PMID 33263277)
